Organism: Mus musculus
Source: TFLink, small- and large-scale evidence (part 3 of 4)

Targets, continued:
Gch1, Hnrnpa0, Terf2ip, H2-DMb2, Sdhaf3, Selplg, Cdh1, Eef2k, Plcl1, Mettl22, Atoh1, Cenpv, Dhx38, Kif3a, Tbc1d8b, Casp3, Iqck, Zfp653, Mex3d, Thop1, Cfl1, Orc2, Ankrd26, Ormdl2, Dolk,
Rnase12, Fndc3a, Usp21, Ccnd3, Mfn2, Hip1r, Avpi1, Gm20661, Padi3, Eno1, Pigk, Gaa, Slc20a2, Creb3l2, Nppc, Rab22a, Sod2, Gatb, Rara, Diaph2, Bag6, Lhx9, Wdr59, Pigc, Sra1,
Lhfpl2, Med14, Man1a2, Zfp707, Gfpt2, Yju2b, Ccdc43, Usp2, Ankra2, Adra1d, Acap2, Podn, Golm2, Crebzf, Taf12, Irf2bp1, AU041133, Sfxn1, Tshz3, Chsy3, Armc7, Sgsm2, Map2k2, Mdfic, Blm,
Them6, Defb1, Cbx1, Dnaja2, Ipo8, Stau2, Ncdn, Cep170b, Krt222, Lpl, Rasl11b, Spic, Kif22, Foxp4, Gspt1, Dhrs9, Nbeal1, Mterf1b, Smc2, Sema3d, Ikbip, Matn3, Ubald1, Mmgt2, Cops3,
Sap30, Eef1b2, Tprkb, Vash1, Gon7, Rab11fip4, Ugt8a, Jmjd4, Kin, Mylpf, Zfp511, Bin1, Gnaz, Foxh1, Ttc32, Rac2, Xpc, Snx2, Lrch1, Rassf1, Sec14l2, Dr1, Ly6g6e, Sephs1, Nkx6-1,
Dnajc13, Trim9, Xpo4, Phb1, Tex12, Atic, Snx12, Cfap126, Coq10b, Terf1, Uqcrc2, Arhgef2, Elavl1, Noa1, Ift70b, Chordc1, Hgs, Tiam2, Kpna1, Sec61b, Ssr4, Mtmr11, Slc9a2, A330017A19Rik, Tspan6,
Timcc, Wdr4, Fndc1, Dhrs7, Clu, Ptpn7, Hspbp1, Tmem201, Scin, Slc25a35, Parp8, Galnt1, Tmem64, Cd24a, Usp35, Helq, Slc6a5, Hgsnat, Api5, Sord, Atg2a, Apba1, Dsg2, Esrra, Mex3a,
Pus3, Grb14, Lacc1, Mapt, Nfkbia, Scarb1, Tmem59, Kcnq3, Msrb1, F2r, Mgat4f, Helz2, Shroom1, 4930553M12Rik, Kmt2d, Atcay, Ttbk2, Limk1, Rabl2, Xtbd1, H6pd, Borcs6, Cbr1, Mtnd1, Tprn,
Zfp770, Nubp1, Dnaja4, Hsf4, Pak1ip1, Hgfac, Ncam1, Fam124a, Fchsd1, Saal1, Atp1b3, Zc2hc1a, Spout1, Trim3, Pld4, Ndrg3, Vps26b, Poglut3, Scd2, Slc35a4, Hectd3, Alkbh6, En1, Slc25a4, Samhd1,
Macf1, Plekha6, Eci3, Ociad2, Fam193b, Dnajc3, Gtpbp3, Rmp64, Wapl, Cyp21a1, Serinc3, Ephx3, Homez, Aanat, Rgs18, Bbip1, Coa4, C1d, Trim7, Itpkb, Mrpl46, Ostc, Ppil3, Ror1, Wfikkn1,
Ccn3, Med27, Or10ad1b, Apoo, Phactr3, Arhgap33, Dclk1, Rab40c, H2ac25, Cand2, Ift81, Ppp2r3d, Fam241b, Zbed4, Esrrg, Slc25a5, Matk, Ccdc28b, Serinc2, Siva1, Grm8, Grap, Txn1, Glg1, Rtn3,
Irf5, Bet1, Cript, Vkorc1, Rcc2, Ube2v1, Dnajc9, Gfi1b, Rnd2, Izumo1r, Sh3bgrl3, Jam2, Stk16, Cop1, Smarce1, Cep350, Nup153, Kctd11, Kctd20, Zfp617, Nme6, Zglp1, Angpt1, Lsm5, Il17re,
Nemp2, Tsc22d3, Pet117, Prkrip1, Alk, Tdp2, Ank3, Trim6, Zfp64, Plppr3, Zbp1, Sox30, Mgat5, Gbp9, Dmpk, Mmut, Cfap77, Extl1, H1f2, Hbegf, Mfap5, Gimap9, Eif2b2, Zrsr2-ps1, Ctla4,
Stat3, Rcor3, Radil, Atoh7, Elac2, Iqcb1, Gdf10, Shpk, Rad9b, Ano6, P2rx3, Lyrm4, Zmat2, Taok2, Ccdc186, Lrp2bp, Zfp788, Yes1, Rab2b, Afmid, Dnai1, Zfp672, Cd5l, Dusp23, Gm14412,
Bivm, Irak1, Chm, Clic4, Cd27, Myo5c, Cyp27a1, Washc4, Trir, Mief1, Mapk9, Ubap2l, Kif20a, Mrps33, Prelid3a, Thap12, Tcea1, Sri, Ngly1, Letm2, Slc39a1, Rpp38, Tpp2, Cplane1, Smn1,
Zfp420, Riok1, Fbxo24, Riox1, Sec24d, L3mbtl3, Tmem60, Cnot3, Ttll5, Ddx59, Llph, Gm14325, Dsn1, Ddx55, Satb1, Ak4, Tff1, Gdpd5, Gm29094, Fam133b, Vps53, Ap3s1, Fbxl2, Prg4, Abcc10,
Trabd2b, Gfap, Txndc15, Supt20, U2af1, Zscan12, Irak2, Clip2, Agfg1, Esyt1, Donson, Hfe, Cpsf1, Dmac2, Tmeff2, Sys1, Fibp, Naga, Rpl27, Bin2, Zfand5, Fads1, Rab11b, Lrriq4, Ptpa,
Lss, Mea1, H1f4, Ubtd1, Mad1l1, Slc35d3, Slc2a1, Agk, Zfp148, Tbcd, Tbk1, Tusc3, Ints11, Slc25a29, Hacd4, Hmgcl, Fam178b, Fech, Mettl8, Tceal9, Rsbn1l, Anapc7, Abcf1, Lax1, Aggf1,
Efna5, Dcdc2b, Elovl7, Cep43, Ado, Dock4, Dock1, Trbv13-1, Tbc1d2b, Tmcc2, Fbxl19, Rassf6, Rassf8, Fdx2, Abca15, Commd1, Lrpprc, Fetub, Cdr2, Zdhhc17, Hap1, Dap, Ntng1, Igll1, Hopx,
Rpp14, Tars1, Neurod1, Atf7ip, Tlcd1, Dok2, Optn, Ehmt1, H2-Aa, Rps19bp1, Mlx, Gchfr, Krcc1, Fam222b, Ncln, Robo3, Kdm8, Fgd4, Rab42, Spata25, Tbc1d10b, Ptpn2, Slc25a51, Slc7a11, Gtf2f2,
Hycc1, Vasp, Gm20431, Acot1, Spryd3, Sox13, Rbm34, Cd63, Mast4, 1810062G17Rik, Rsph3b, AA474408, Mrap2, Eya3, Cacnb4, Myrf, Ankle2, Gm20715, Gpn3, Npl, 2510039O18Rik, Ift52, Ctdsp1, Chst8, Kdm1a,
Elk4, Tango2, Dennd1c, A830005F24Rik, Gm826, Mars2, Napsa, Lrrc61, Prdm2, Garin5a, Utp14a, Slc5a11, Cd70, Itih1, Zfp1005, Uqcrc1, Mkrn2, Slc29a2, Anapc5, Sh3bgrl, Smarcd1, Cbln3, Zik1, Letmd1, Mx1,
Fbxo10, Fbxl14, Nfx1, Lcn10, Hspb6, Prkch, Degs1, Xpnpep3, Tbxa2r, Serhl, Golph3l, Arl5c, H2ac23, Dusp22, Glb1, Zfp1006, Acss1, Rnaseh2a, Slc27a3, Lyset, Gbp4, Chchd5, Zfp217, Slc30a7, Ap4m1,
Tmem126a, Ypel5, Trim32, Ppp1r14a, Ppp1r37, Cenpc1, Stk38, Reps1, Marchf5, Slc7a7, Map1b, Smoc1, Ireb2, Fgfbp3, Optc, Eif1ad, Gtpbp4, Zranb2, Ylpm1, Vrk3, Apaf1, Chd4, Ggta1, Tmem154, Mgarp,
Ube2w, Slc15a4, Zfp977, Alg9, Nelfe, Bora, Padi2, Actn3, Cmtm4, Cd3d, Snx6, Trip10, Ca12, Itgb1bp1, Alkbh1, Ywhah, Mcf2l, A730015C16Rik, Col26a1, Btbd16, Pheta2, 9130008F23Rik, Man1c1, Arrdc2, Fabp12,
Senp5, Slc4a11, Traf1, Flad1, B3galt6, Preb, Zfp280b, Kidins220, Abcb6, Taf1a, Zfp764l1, Cdca7, Trpc4ap, Tamm41, Cggbp1, Ifrd1, Zfp422, Orc5, Efcc1, Dip2a, Acot2, 1700056E22Rik, Cyp39a1, Adamtsl2, Smim24,
Arhgap25, Enho, Wrap73, Haus6, Taf13, Ep400, Cyb5d1, Ufsp2, Hspd1, Vezf1, Arhgap29, Gsto2, Ksr1, Stmn2, Slamf1, Hsd17b7, Plekhf2, Oma1, Ndufa12, Gm28043, Dcun1d2, Hapln2, Sntb2, Spef2, Adpgk,
Abhd15, Sfi1, C2cd5, Clec4g, Dync2h1, Chmp1b2, Or13a19, Eef1d, Scoc, Ndufb3, Hikeshi, Dgat2, Tarbp2, Ly6a, Taf6, Zc3h12b, Uri1, Prkce, Arhgef6, Birc6, Ampd2, Drc10, Sh3gl1, Smim3, Txnl4a,
Ifnar1, Tssk6, Usp47, Mief2, Ryr2, Zfp820, Nes, Cfap52, Polr1has, Kctd9, Bmi1, Cdc26, Scml2, Sik1, Rapgefl1, Map2k1, Hlx, Zc3hc1, Stx8, Ube3b, Nqo1, Ccdc3, Cebpd, Msl3, Nampt,
Ypel3, Isg20l2, Ctdp1, Iqch, Crygn, Trbv31, Naif1, Pfkfb3, Mettl2, Derl1, Atp1a2, Acot4, Coro6, Lhfpl6, Orc4, Psmg3, Apcdd1, Dgka, Txlna, Or5k8, Eif5a2, Gtf2a2, Nedd4, Cyb561d1, Smo,
Srsf11, Gimap7, Cd164, Dcaf5, Nop14, Mamdc4, Pitpnm1, Casc3, Dnai4, Cabp1, Zfp36l2, Chst12, Eno2, Dbf4, Thbs1, Igkv15-103, Entpd5, Zfp428, Ccdc18, Pus10, Glod4, Srgap1, Naa50, Olfml2b, Cep85,
Nnmt, Tmtc3, R3hdm2, Coro1b, Zpr1, Qrsl1, Pdcl3, Hoxc8, Ptpru, Gata4, Eif2s2, Cadps2, Mbnl1, Rab27a, Slc27a4, Pde9a, Coa5, Slc14a1, Morn5, Kiaa1522, Tmem74b, Afg2a, Hexd, Gpc2, Zc3h12a,
Glp1r, Col16a1, Lrrtm3, Fzd5, Ube2f, Gins3, Il33, Tex26, Trak2, Map1lc3b, Prkca, Gpr157, Tk2, Synj2bp, Sowahc, Alg10, Rnpepl1, Uhrf1, Ckap5, Cdrt4, 1700064H15Rik, G6pc2, Plekhb1, Dact1, Prdx5,
Tspan9, Kcnc1, Rbmx2, Cybc1, Armc1, Mtg2, Slc7a1, Tsen2, Nabp1, Slc52a3, Tuba1a, Ip6k1, Gm26938, Olfml3, Nt5e, Vezt, Nucleolin, Dnpep, Dpysl3, Krtcap2, Cd46, Zfp456, Ndrg2, Pecr, Bbs1,
Lfng, Spns1, Mrpl17, Cul4b, Syne2, Ints6l, Pacsin3, Rbx1, Pdcd4, Rpl21, Lsm8, Ncaph, Pgap4, Hectd1, Lamc2, Uqcc5, Map10, Polr2k, Gtpbp10, Lipa, Dhps, Exoc3, Cd82, Ccdc17, Wwc2,
Onecut1, Lamp1, Fam167a, Osbpl6, Tubgcp5, Aif1, Eif4ebp2, Cfap46, Sar1b, Rpl13, Bglap3, Acot8, Kdf1, Klb, Slc5a6, Ptma, Ubald2, Pgam1, Mttp, 1700020L13Rik, Sf3b3, Sec24a, Kcnh4, Gne, Ttll1,
Dhx9, Nlrx1, Zswim3, Pdxk, Mmd, Rnf25, Scn3a, Abhd4, Ythdc1, Csnk2b, Lat, Scrt2, Idh3b, Hyls1, Fsip1, Hmga2, Rimkla, Pkd2, Prkar2b, Pinx1, Lonrf1, Cisd1, 4930523C07Rik, 9130230L23Rik, Cbr4,
Rab6a, Fgr, Bnip3l, Fig4, Pycr3, Sypl1, Tmem8b, Ppp2cb, Camkmt, Zfp786, Ddx3x, Shld1, Crlf2, Gm20479, Nup107, Megf9, Pglyrp2, Zfp799, Cdan1, Msc, Pnn, Kitl, Neurog3, Mpzl1, Flcn,
Igkv1-117, Vat1, Lmtk2, Pigs, Tbc1d8, Sf3b6, Cd79b, Hnrnpab, Hemk2, Mrm1, Vwa5a, Olig2, Arpc1b, Tmem87a, Sap30l, Psmd8, Fastkd1, Chtop, Fyn, Airim, Ccdc34, Ppp2ca, Tank, Gfm2, Pgbd1,
Pdk3, Yod1, Rad50, Gm10384, Phf19, Grk6, Pbld2, Fbxo21, Sirpa, Mab21l3, Shisa3, Npepps, Tada2a, Amacr, Rnf19b, Pxylp1, Mme, Mpc2, Pgbd5, Ppp1r2, Cyp2j9, Eif3j2, Tmem192, Tmem160, Tra2b,
Baiap2, Phf12, Ift70a1, Eefsec, Tubgcp6, Zfand6, Dand5, Unc5b, Dtx3, Atg16l1, Ext1, Lin7b, Tdg, Atox1, Cdr2l, Hyal3, Sh3pxd2a, Lemd2, Zfp513, AI854703, Npm3, Tppp2, Tespa1, Gtf3a, Cdc27,
Rdh10, Srrm4, Gucd1, Psen2, Ppp1r3d, Syndig1, Tigar, Kansl1l, Cbll1, Zfp574, Spred3, Ndufb7, Ift54, Sema3e, Tpcn1, Scel, Hexb, Ctla2b, Pals1, Ythdf1, Zc3h4, Mgst3, Srrt, Inpp5f, B430305J03Rik,
Lrrc1, Ddn, Cramp1, Paxbp1, Ssh3, Tubb5, Hmga1, Gpcpd1, Mest, Pex11g, Plec, Nfat5, Apool, Camkk1, Baiap3, P4ha2, Ctcf, Lemd1, Ctbs, Mogat1, Dsel, Arg2, Usp42, Ifnlr1, Zfp384,
R3hdm4, Lrrc24, Cpm, Ank, Rbm27, Exosc1, Focad, Lbx1, Bnip3, Sorl1, Tbl1xr1, Wbp1l, Slc13a4, Anapc2, Fscn1, Tbca, B4galt7, Slk, Epc2, Smg5, Mrm3, Zbtb41, Rpgrip1, Dcdc2a, Edar,
Arhgef40, Ulk1, Rnf125, Gapt, Klhl20, Kif11, Pip5k1a, Scamp3, Papss2, Zfp282, Gcc1, Ccdc88a, Spidr, Psph, Tada1, Rbm6, Dusp16, Rbm43, Sfxn5, Sun2, Tnfaip8l2, Ppp2r1b, Tpm1, Gm525, Sclt1,
Gm12830, Fkbp4, Rbp7, Snrpa1, Psma8, Iglv1, Gm20390, Lcmt1, Bicd1, Msto1, Cog6, Dpy19l4, Mat2a, C1qbp, Phf8, Cfap44, Cyfip1, Nap1l4, Erich2, Kif17, Adck5, Ndufa10, Tmem230, Rnd1, Zdhhc6,
Chchd1, Spag7, Loxl3, Hilpda, Nr1d1, Garin1a, Ldhal6b, Ppp1r8, Lmnb2, Fermt1, Mrpl35, Evpl, Msantd2, Ablim2, Herc1, Ncapg2, Alg6, Elp3, Arf2, Hnrnpc, Arf1, Nubp2, Col5a1, Card10, Uchl5,
Necap1, Ap1b1, Gm28539, Fhl4, Gpr68, Hira, Msh5, Chd3, Myzap, Chchd4, Fbxl8, Acer2, Dbt, Fam174c, Sash1, Ndrg4, Bod1, Xkrx, Dnajb4, Alpl, Flii, Cfap119, Adgrl1, Nfya, Cpt1a,
Cwc22, Nxph4, Uqcc4, Rpl18, Il12a, Rnf19a, Stap1, Mocs2, Rida, Antxr2, Zfp69, Ppp2r2c, Apela, Shisa2, Agps, Cpox, Tnik, Cep295, Slc7a3, Snrnp70, Hspa4, Rgs17, Opa1, H2bc18, Zgpat,
Aff4, P4htm, Rnf44, Myo9b, Fhl3, Dyrk1a, Polr1a, Cenpe, Afg3l2, Fign, Ecscr, Commd2, Aph1c, Scd1, Gm5617, Mbp, Acadm, Laptm4a, Gskip, Arhgap24, Mafb, Slc72a1, Man2b2, Dennd2a, Slc51a,
Wdpcp, Dram1, Ly6g6c, Cnp, Rrs1, Psmc6, Prodh, Lactb2, Zfp322a, Sem1, Ctsh, Nab1, Dnajb2, Zbtb25, Grb10, Slc20a1, Folr1, Nr4a3, Smyd5, Dhrs3, Faap24, Jpt1, Pcgf6, Scyl1, Vwf,
Ska1, Nradd, Klhl32, Ptp4a1, Fbxo6, Kank2, Porcn, Galnt7, 4933406P04Rik, Grk5, Ip6k2, Zcchc18, Mobp, Capzb, Tns3, Desi2, Abhd14b, Ube2q2, 9930111J21Rik1, Gpr3, Traj48, Idh3a, Nherf2, Eef1akmt3, Slc6a16,
Iqce, Slc37a1, Vamp5, Bcl2l12, Cep128, Far1, Txnrd3, Jmy, Spdye4b, Srrm2, Utp23, Sh3bp1, Echs1, Rgs7, Mpg, Cacna1h, Smcr8, Zfp277, Ubr1, Nelfb, Lrp3, Aldoa, Slamf9, Sorcs1, Exo5,
Ido1, Med28, Cabp2, Zfyve19, Abhd5, Zc3h3, Usp9x, Plekhg1, Rgs5, Evx1, Diaph1, Atp10a, Wac, Arsk, Acacb, Epn1, Rufy4, Plekhm2, Casd1, Exosc5, Fbxo15, Cldn10, Zfr, Wtip, Sh2b3,
Kcnh1, Rbm12, Snrnp27, Iglj3, Cpd, Pex13, Igkv10-96, Marveld2, Mylk, Klhl5, Tpp1, Mtf1, Prr29, Tmsb4x, Slc26a2, Sp5, Camkk2, Cog7, Lix1, Gh, Srrm3, Eif2b1, Ccser1, Zfp3, Ddi2,
Entpd7, Znhit1, Fads6, Efnb3, Rexo5, Mterf1a, Uba52, Smim8, Pcdhga10, Elmod1, Rbm12b2, Gm10300, Cysltr1, Depdc1b, Dusp11, Mbd4, Aldh18a1, Psmd4, Gsdmd, Cluh, Gab1, Serpina3f, Med13l, Suv39h2, Orc6,
U2surp, Prr11, Gm20449, Lrrc8c, Cdc50b, Xpo6, Rbm44, Rprm, Atp6v0d1, Notch3, Lhx4, T, Cd34, Gpc6, Dnai3, Srd5a3, Rtl8b, Gja1, Rfc1, Fars2, Mlxip, Tex14, Fbxw11, Axin1, Ski,
Ostm1, Rbm25, Dnali1, Ccdc192, Cfap221, Fkbp2, Aifm3, Rpia, Heatr3, Laptm5, Boll, Hs3st2, Nphp3, Dusp7, Pskh1, Tnfrsf13b, Evx2, Rcan3, Tmem126b, Fndc7, Taco1, Prkcsh, Spg11, Dpep2, Mtcl1,
Adcy9, Maml3, Zmiz2, Cybb, Rprd2, Ints2, Gm10642, Etv1, Syt2, Vsir, Zcchc24, Rap1gds1, Snhg16, Atp1b1, Myo1g, Pitpnb, Mboat7, Gpr171, Zc3h14, Mras, Scg2, Hyi, Cdc7, Zmat5, Chd2,
Lrrc3c, Casp9, Tbc1d10c, Exosc8, Klf2, Zfp41, Tyw2, Rpl9, Slc25a24, Mrps27, Mn1, Prss50, Htatsf1, Hipk4, Lipt1, Kif13a, Pop5, Txndc12, Otud6b, Hivep1, Ppp1ca, Kpna6, Cmc4, Epha6, Evi5,
Cd300lb, Cdcp1, Tspan4, Eif2ak3, Raver2, Gm5444, Trim25, Slc7a6os, Nkiras1, Lcp1, Map1s, Gna12, Gm10392, Sarm1, Fam53b, Gnat1, Stk32c, Polr1d, Gyg1, Atp5pf, Slc17a7, Fam3c, Plek, Zfp729b, Pbrm1,
Spint1, Zfp948, Ufl1, Mpv17l, Hmx2, Ndufc2, Sall2, Hnrnpa1, Pfn2, Ccdc112, Mthfd1, Bcl11b, Tmem42, Prmt6, Nfe2l1, Slit3, Socs3, Unc45a, Dennd2c, Coro1a, Nid2, Cox15, Gripap1, Ranbp17, Myadml2,
Zfp386, Mroh1, Cactin, Nprl2, Abhd13, Hmgcll1, Rnd3, Ifi211, Pik3r5, Zfp790, H2bc7, Pmf1, Lrrc28, Setbp1, Gpx4, Zfp748, Zfp300, Pum2, Tbc1d5, Timm8a2, Tbc1d32, Abhd17b, Syt14, Trip4, Rab4b,
Ankdd1b, Sec14l5, Prr5l, She, Yap1, Tnnt1, Bud13, Ints6, Glt8d1, Gpr174, Fbp1, Duox2, Nck2, Tmem198, Eva1c, Mcrip2, Gm14305, Kcnn4, Tulp4, Stpg1, Cnnm3, Dcun1d5, Bloc1s2, Pola2, Pcdhgb7,
Magt1, Ginm1, Zfand2b, Rufy1, Dnd1, Ormdl3, Mcph1, Itsn2, Mecp2, Tgfbr3, Dstn, Tnrc18, Anapc11, Snap47, Hoxc9, Patj, Top1mt, Kiss1r, Uxs1, Zfp280d, Specc1l, Camta2, Spmip2, Taldo1, Nbea,
Vegfb, Inpp1, Ptpn21, Prpf40b, Dcxr, Pex19, Prpf6, Ppwd1, Taf5l, Tmem176b, Gm14326, Usp12, Fbxw7, Iqsec1, Mcu, Tgs1, Tlr12, Bcl11a, Rpusd2, Cgnl1, Fbxl7, Chd7, Tsnax, Rabep1, Batf2,
Bcl2l13, Entrep2, Det1, Sema3a, Trbv12-2, Irf2bp2, Nlgn2, Map2k3, Slc39a6, Hoxa9, Klf5, Cttnbp2nl, Lztfl1, Nfkbiz, Rsad2, Mrps25, Bcl2a1b, Taok1, Rhcg, Nipal2, Rtl8c, Eomes, Uba5, Echdc3, Yju2,
Slc49a4, Kcnn1, Tfap4, Pam, Trim30a, Bysl, Sorcs2, Fndc11, Pex11a, Magi1, Tgif1, Mfap1b, Cryzl1, Efcab10, Kcnk5, Nup88, Pax7, Pdlim4, Hpgds, Marchf8, Vps36, Six6, Gnpda1, Ccdc162, Plagl1,
Castor2, Stat5a, Morc3, Ferry3, Sgms1, Grin2c, Paics, Gtf2h4, Pde4a, AU040320, Bend6, P2ry12, Rab8b, Sap25, Wdhd1, Yeats2, Pi4ka, Rragb, Eaf2, Asb6, Plk2, Cd320, Ctns, Zfp526, Igkv14-100,
Pakap, Zfp273, Akr1b10, Ascl1, Lrrc20, Evi5l, Nr5a1, Ndufa3, Ankrd22, Robo1, Ube2k, Tmem41a, Oga, Igkv14-130, Ccser2, Spred1, Arl6, Tmt1a, Katnip, Mrpl42, Atf6, Ebag9, Hsd11b1, Zfp111, Xpot,
Alx1, Cnppd1, Arhgef19, Npdc1, Mif4gd, Fastkd5, Slc25a22, Edrf1, Ppm1f, Myl10, Nisch, Zfp958, Zfp623, Rhbdd2, Zfp956, Clpb, Tuba1b, Uap1l1, Eml3, Zc3h11a, Chtf8, Lgals3bp, Mrpl48, Snapc3, Plpp1,
Mcts1, Cfap57, Prkab1, Thoc1, Rps6kb1, Mis18a, Aldh9a1, Hspa12b, Pex1, Cgrrf1, Gcfc2, Galnt16, Rsph6a, Polr2j, Kars1, Ndufa6, Supt6, Gimap6, Lap3, Tlr2, Jade1, Pgm1, Ift122, Ppie, Fxr1,
Atp6v0e2, Mapk8ip2, Gm14401, Thnsl2, Gm28044, Fam219b, Akap17b, Arih2, Sec24b, Zdhhc13, Asb1, Amigo3, Qpctl, Tomm70a, Pxmp4, Cpsf7, Togaram1, Bbof1, Chpf, Gba1, Nap1l3, Lgi4, Nup37, Igkv20-101-2, Ca10,
Hnrnpd, Polr2c, Armc10, Ddx42, Zfp957, Naa15, H2bc21, Ccdc120, Tcirg1, Prrc2b, Tmed4, Asap1, Mrpl2, Tnfrsf12a, Gtf3c6, Adamtsl3, Vps29, Rgs9bp, Gm43302, Cstdc1, Pts, Bmp1, Ctnna3, Palm, Pfkfb2,
Grk4, Gpr132, Tanc1, Slc6a12, Mdga1, Ube4b, Arhgap18, Phactr1, Ntmt1, Stx3, Prr23a2, Dna2, Rab23, Banf1, Atp5mc1, Evl, Gm2a, Pla2g2c, Smtn, Grwd1, Ttpal, Xkr7, Fosl1, Igkv7-33, Camkv,
Cpap, Papolg, Hic1, Psmb3, Zfp521, Cgref1, Naglu, Osr2, Dhodh, Srfbp1, Pias2, Kmt2a, Trappc2, D17H6S53E, Pafah1b3, Yars1, Cops7b, Tbkbp1, Tarbp1, Skic2, Kri1, Klc4, Anks1b, Fgfrl1, Pdzk1,
Ntrk1, Man2c1, Cbfb, Mtmr6, Ska3, Anapc13, Srd5a1, Lmnb1, Tnfsf10, Mrpl49, Maml2, Ankrd37, Mgme1, Rpl19, Lgals8, Nrtn, Trim23, Daglb, Cdkn1a, Tcf24, Cd2ap, Plin3, Stim1, Zfp692, Oosp1,
Pde12, Mier2, Cep19, Nup210l, Adck1, Cnnm1, Asb3, Ankrd35, Bag2, Rreb1, Bmp7, Me3, Fyttd1, Traj27, Hcfc2, Kit, Rb1, Epm2aip1, Ube3a, Fam91a1, Ninl, Ing2, Tmem135, Ube2e2, Fzr1,
Polg2, Mon1b, Engase, Ildr1, Ung, H2ac7, Acvr2a, Ahdc1, Cnot7, Pik3r2, Rpl10a, Npc1, Calr3, Ly6d, Adamts6, Mettl17, Slc35c1, Gm10699, Zfpm1, Ube2r2, Maco1, Dpep3, Cmc1, Fmn2, Catsper2,
Tspan1, Myom3, Ascl4, Cdh24, Slc10a3, Cdk5, Tmem208, Dbp, Snta1, Mettl6, Ints9, Nt5c3, Yy1, Med24, Ccnc, Ankrd10, Ap2b1, Rps15, Cyp1a1, H60b, Mtmr2, Bhlhe41, Clpp, Psap, Sh3bp4,
Plaat5, Rtl6, Rcn1, Kcnq5, Kdm4d, Pim3, Usp19, Fadd, Rnf5, Wdr54, Pycr2, Osbpl10, Pou4f1, Vps26c, Zfp612, Mfhas1, Mc5r, Mab21l2, Zfp46, Pkn2, Tbc1d4, Rab3a, Tmem39a, Pid1, Tmem198b,
Mtmr3, Brd1, Ptpn20, Zdhhc5, Eif4e, Pigp, Repin1, Arel1, Tex30, Rpl7l1, Appbp2, Dlg4, Glo1, Atf2, Commd8, Rhot1, Lgals3, Cdkl3, Nhsl1, Topors, Aplf, Clptm1l, Cd68, Sertad2, Hsf1,
P2rx1, Retreg1, Lyrm7, Sec22a, Fdxacb1, Tmx3, Trappc14, Map4k1, Runx3, Proca1, Glis2, C1galt1, Plpp2, Fuca2, Polr2a, Arfip1, Abca5, Tnfrsf9, Slc68a1, Trim39, Ecd, Otub2, Slc6a9, H2ac10, Lgals9,
Tbc1d9, Zfp606, Elapor1, Ablim3, Bhlhe40, Tbc1d22a, Nsun3, Rdh5, Ppp1cc, Rab5a, Usp11, Kank4, Zfp984, Gpaa1, Jph1, Serpinb6b, Ache, Snx27, Gorasp1, Nip7, Rnf41, Gga3, Fam117b, Eya2, Nlk,
Adck2, Tgm2, Vgf, Wdfy4, Cdt1, Natd1, Zfp345, Arb2a, Mgmt, Elk3, Nckap5, Rffl, Jakmip3, Erlec1, Map2k5, Cfap74, Amz2, Zfp839, Plekhh1, Tmem115, Zfp91, Cxcr5, Stk35, Lypd1, Pmvk,
Brme1, Smc4, Cilp2, Trav13-5, Nfil3, Rnf11, Gldc, Slc38a8, Amfr, Tspan17, Fkbp1a, Ring1, Mrpl21, Wipf2, Mark4, Cdx1, Fosb, Slc29a3, Actg1, Rundc3a, Acad9, Mrps26, Pcdh18, Gpr176, Fam229b,
Marcksl1, Casp8ap2, Hyal2, Dpp4, Nom1, Tex15, Max, Emc4, Trmt10c, Inpp5b, Ppp2r5d, Slc25a26, Itgal, Mfsd6, Rab29, Tmprss12, Cacna1c, Prkci, Celsr2, Enc1, Lrig3, Mid1, Slc25a17, Msh4, Naa12,
Cxxc1, Epha2, Trim69, Rnaset2a, Fcrla, Nrip3, Lurap1, Evi2b, Eef1akmt4, Tpst1, Tmem219, Ccdc181, Asb8, Krt7, Fut10, Gm10718, Rab12, Mfsd12, Abat, Ppt1, Htra2, Khdc4, Dstyk, Erc2, Ssx2ip,
Plekha5, Tsen54, Aatk, Dennd4a, Ctsl, Pycr1, Tirap, Shisa5, Dgcr6, Cmas, Fmnl1, Renbp, Cradd, Afg3l1, Nup188, Pwp1, Snx8, Pex7, Rasgrp2, Tac4, Cdipt, Dctn5, Eme1, Dolpp1, Enox1,
Snrnp35, 4930524J08Rik, Lrrc66, Tm9sf2, Itgb2, Fam163b, Ptbp1, Psme3, Insyn1, Snx29, Cnnm4, Emx2, Vmac, Ndc80, Rab34, Pacs1, Plk3, Zfp592, Gm28778, Stip1, Rapgef1, Nxnl2, Ddt, Ap2a1, Cdkl1,
Ctsb, Chst11, Gpr160, Itgad, Vamp8, Ccdc167, Rtcb, Errfi1, Madd, Adss1, Phf6, Gm9949, Padi4, Ccdc163, Slc4a1ap, Adam9, Arnt, Polr3e, Gm10549, Ddx3y, Cracr2a, Ube2q1, Rpl7a, Thra, Tll2,
Bola1, Zfp738, Pdia4, Kctd8, Dgkq, Tubg1, Gm8369, Helb, Erln, Rpsa, S100a4, Cct3, Pomt1, Trp53inp2, Cd5, Wdr17, Zfp787, Rab32, Tmem44, Nsdhl, Vstm2a, Zfp638, Blvrb, Cyp1b1, Hbb-bs,
Pttg1, Parpbp, Slc16a6, Smg9, Desi1, Aldh1a2, B430218F22Rik, Dlgap1, Git1, Gnaq, Rtn4, Cdkl5, Hoxb1, Shank3, Lcor, Ccdc127, Tab1, Atp8b1, Polr2f, Stx6, Rasgrp3, Ppp3cc, Slc39a9, Cox6b1, Smarcc1,
Cmpk1, Id2, Prxl2b, Dnase1l1, Atp5f1c, Rabgap1, Csnk2a2, Hvcn1, Sez6, Jun, Dennd10, Agbl2, Oprm1, Zfp358, Suclg2, Csf2rb, Htra4, Arhgap11a, Mex3b, Cog3, Endou, Ccnq, Glmn, Rnf7, Lig3,
Gmnn, Morc1, Zbtb26, Phb2, Plekhd1, Nav1, Cbl, Izumo1, Gpr180, Rita1, Golga5, Ca14, Creld1, Lrrc57, Hras, Mdn1, Cdo1, Tmem26, Deptor, Cyp20a1, S100a10, Apobec4, Araf, Bace1, Tg,
Gatc, Elp2, 1810049J17Rik, Gadd45a, Cfap65, Zfp438, Prtn3, Tep1, Cd2, Vps33b, Mtln, Spmip7, Fzd10, Il27, Cetn2, Pcbp2, Setmar, Atp5me, Hdac8, Mrtfa, Bola2, Rexo1, Dcph1, Mvd, Iglc2,
Gng5, Neu1, Rassf2, Churc1, Tpgs2, Mocs1, Ccdc141, Bhlhb9, Nme3, 4933427D14Rik, Tm9sf4, Ccdc57, Arpc3, Cimap3, Rnf20, Gm20696, Ino80, Mknk2, Ifih1, Rpe, Aagab, Foxn2, Wdr5b, Rps29, Ephb2,
Zcchc14, Ewsr1, Cyc1, Arpc1a, Mnat1, Saraf, Nckap5l, Aldh1l2, Esrrb, Dync1h1, Zfp286, Eid1, Klhdc8b, Fhad1, Cldn12, Ybx2, Zfp563, Mcm7, Ngef, Etl4, 4933408J17Rik, Ankrd13c, Znrf2, Il12b, Ist1,
Wrn, Nifk, Nucks1, Btg3, Rbms2, Selenoo, Zfp62, Sertad4, Pi4k2a, Slc9a9, Mrpl23, Pcbp1, Zfp251, Lmf1, Ogfod3, Chsy1, Dgkb, Rnf4, Zfp637, Fam135a, Zfp566, Ears2, Lrig1, Ltn1, Gstz1,
Ik, Ncapd2, Nxph1, B4galnt4, Mrgpre, Minpp1, G3bp1, Mettl25, Ccdc102a, Shisa7, Dach1, Tcf15, Ckap2l, Pdlim5, Ndufb4, Mrpl50, Mndal, Abracl, Pbx3, Grpel2, Rps6, Pgpep1l, Rchy1, Ttc9c, Gns,
Fkbp9, Fam131c, Odad1, Apex1, Nadk, Mesd, Gabpb2, Pik3ap1, Ralbp1, P4ha1, Pole, Vps8, Gm27029, Spi1, Rflna, Arl10, Atf4, Wwc1, Macrod2, Myo6, Vps4a, Elof1, Tle1, Prpf3, Rpap3,
Ddx19b, Map3k15, Xrn2, Fbxo34, Mef2b, Tmem70, Mrpl38, Smc6, Trappc5, Lrriq3, Ogt, Ice2, Smim29, Fhod1, Rnf13, Soat2, Tlk2, Snrnp200, Zmiz1, Thumpd3, Nxt2, Zfp141, Mlec, Mff, Pigm,
Rpf1, Brd10, Ccsap, Cldn13, Ghdc, Ero1a, Pdcd7, Fkbp8, A130057D12Rik, Icam2, Yrdc, Nedd9, Apc2, Aftph, Spopl, Gm28041, Elk1, Atp9a, Ass1, C3, Crtap, Gm37988, Srms, Setd3, Lrfn4,
Prkar2a, Dhrs13, Dpagt1, Ercc6, Pclo, Frmpd1, Kat7, Suds3, Bcam, Trmt10b, Rab3gap1, Zswim7, Amer3, Med29, Celf1, Esam, Clec4a1, Tdrd1, Nemf, Xrcc5, Syt17, Zmynd19, Sptssa, Atp6v1g2, Mpnd,
Grk3, Arl6ip4, Cic, Csnk1g3, Fgf2, Sec23b, Hax1, Acad10, Cxcr4, B3gnt8, Slc41a2, Alg8, Hrh1, Ugp2, Cdpf1, Pvalb, Kcnt2, Ccdc69, Tomm6, Mapk8, Top2a, Dctd, 4930518I15Rik, Asb7, Rev1,
Eid2b, Slc2a4, Ncoa1, Wipf1, Aspm, Cst7, B3gat3, Lamc3, Trpv4, Ppm1h, Rpl32, Mtnd3, Hacl2, Tspyl4, Bloc1s6, Ccr9, Brk1, Cc2d2a, Rabl3, Galns, Tgfbr2, Rpl22l1, Gramd1b, Slc45a3, Kbtbd4,
Zcchc8, Ift57, Gpc1, Mrpl40, Nudt3, Fat1, Tal1, Scfd1, Lgals1, Zfp110, Ankrd13a, Abtb3, Tmem125, Etnk2, Erp29, Abca2, Glt6d2, Ppip5k1, Snw1, Rnf144b, Nudcd2, Ybx1, Reps2, Npr3, Gbf1,
Zfp119a, Exd2, Arf4, Hlcs, Ntn1, Pradc1, B4gat1, Rcl1, Ifit1bl2, Gstk1, Pdzd2, Eif3f, Mlh1, Zfp84, Clpx, Traf2, Kirrel1, Nceh1, Mef2a, Tcf25, Nudt2, Cep162, Zfp1008, Nsl1, Dusp28,
Ttc39d, Eif3b, Fbln1, Fads2, Eeig1, Xpr1, Nphs1, Arl4d, Cycs, Arhgef37, Elmod3, Tnpo1, Agfg2, Ubr4, Neu3, Tmem237, Vps37a, Rrm2, Fam222a, Rps20, Gypc, Tekt1, Fbxw4, Ajm1, Ankrd63,
Cfap20dc, Ddx31, Med10, Atp2a3, Kif18b, Cmtr2, Lrch3, Ppp1r16b, Abcb1b, Slc25a39, Gosr2, Cntd1, Plgrkt, Fst, Lsm2, Usp27x, Rprd1b, Utp14b, Coro1c, 9930111J21Rik2, Sptbn4, Marchf4, Gemin5, Stil, Zfp354a,
Clptm1, Camsap1, Klhl12, Zfp316, Pef1, Krt39, Fbxl3, Mrpl28, Trit1, Nfatc2ip, Zfp429, Gnptab, Ubr7, Ahcyl2, Cpsf4l, Megf8, Atp5mc3, Cdc37l1, Mrpl9, Cep89, Jdp2, Egr4, Heatr5a, Egr2, Igsf10,
Serf1, Vps52, Tmem143, Capn7, Zmpste24, Slc1a1, Rrp12, Mat1a, Znfx1, Gnl2, Ubap1, Celsr3, Puf60, Ifitm7, Tmprss4, Naxd, Fgf18, Nvl, Rpa3, Ifi213, Spag5, Gtf3c5, Tns1, Nanp, Mad2l2,
Tbpl1, Vhl, Zc3h15, Map3k9, Tspan18, Tcf4, Rad51b, Pcolce, Tmem50a, Mrpl30, Ndufs8, Ldhb, Wdr43, Mpv17l2, Wdr41, Scnm1, Sumo1, Dnaaf10, Nup93, Mtmr14, Iah1, Inafm1, Wnt8a, Gimap8, Scx,
Dyrk2, Eeig2, Gmcl1, Grb2, Zfyve21, Zfp61, Epm2a, Tmem184b, Ndufs6, Socs5, Qtman, Pimreg, Csnk1a1, Chdh, C5ar2, Lcp2, Dennd4c, Cmklr2, Nadsyn1, Nfyb, Dlgap5, Epsti1, Cd99l2, Paf1, Exosc10,
Cdk2ap1, Zfhx3, Cars1, Lhx2, Arsb, Cep70, Bard1, Dnajc12, Ak9, Zfp874b, Pla2g10, Pard6b, Szrd1, Slc43a2, Cstf2t, Adm, Csrp1, Satb2, Atp6v1c2, Zfp532, Gmfb, Sharpin, Paqr3, Numbl, Ndufv1,
Adnp2, Sfpq, Dnajc18, Rrn3, 2610021A01Rik, Gys1, Gcc2, Taf5, Papss1, Pyroxd1, Parp2, Pja1, Srp72, Urm1, Pdcd6ip, Rgs10, Enpp4, Slc38a2, Csf1, Itpripl1, Rabepk, Rpl15, Nt5m, Mgat2, Irf1,
Tmem116, S100a6, Tepsin, Nek7, Klhl36, Slc7a4, Ezh2, Gm11168, Zbtb12, Kifbp, Sox17, Atp5mc2, Mrpl41, Plod1, Sdc3, Pdcd5, Krr1, Rbm45, Gnpat, Herpud1, Rtca, Rab5if, Gpsm1, Slc22a15, Zkscan14,
Trappc8, Ccdc80, Spata20, Commd9, Mapre2, Il4, Cox6a1, Gkap1, Cfap45, Grb7, Fam174b, Pik3ip1, Cdc42bpa, Jcad, Pelo, Srsf5, Ppp4r3b, Odc1, Slc66a3, Megf10, Gpsm3, Tpt1, Smarca5, Fam171a1, Gstp1,
Rpusd4, Pelp1, Leng1, Rhobtb1, Myocd, Map3k5, Fam76b, Vma22, Mbip, Nrdc, Runx1t1, Ap3m2, Sez6l2, Ing3, Sgo1, Ift74, Ficd, Grm6, Mapk11, St14, Ocrl, Hs3st3a1, Tspyl1, Ccnk, Rapgef6,
Hmbox1, Zfp236, Tti2, Hook1, Pou6f1, Ms4a4a, Cdc34, Tmem9, Tex46, Fuom, Harbi1, Ywhag, Tspan5, Selenop, Emp3, 4930447C04Rik, Mrps28, Ccdc92, Cdc6, Fbrsl1, Dhrs1, B2m, Dot1l, Dimt1, Trim68,
Eri2, Mvk, Tbx18, Foxa2, Thap2, Naa38, Irf7, Rpl29, St3gal2, Egr1, Dipk1a, Poc5, Impa2, Llgl1, Ccp110, Pdpr, Dbn1, Uaca, Arrdc4, Fancd2, Arl3, Uba1, Xpa, Net1, Plau,
Rbm48, Exd1, Bcor, Nrf1, Cnot10, Slc6a15, Chd1l, Usf2, Disp1, Disc1, Tmem183a, Bcl2a1d, C1ql1, Mical3, Zbtb34, Vdr, H2-DMb1, Trap1, Crxos, Srcin1, Chst13, Rbsn, Tspo, Tlnrd1, Mro,
Lamp2, Tinagl1, Flt3, Spesp1, Insig2, Ube2g2, Idh3g, Katnal2, Pde4c, Man2b1, Akap10, Il17rb, Smc1b, Tnfrsf18, Zfp663, Eogt, Pex12, Hltf, Lhfpl5, Il7, Kdm1b, Ttll12, Ywhae, Dst, Ifrd2,
Cdk5rap3, Ifi47, Acaa2, Smndc1, Gnb4, Glis1, Cnr2, Itfg1, Copz2, Prpf39, Itgb3bp, Rad9a, Qng1, Clk4, Pepf, Cldnd1, Pfkfb1, Trim44, Cep57l1, Rfesd, Trbj2-2, P2ry14, Il12rb2, Nudt16, Vangl1,
Dmgdh, Brd8, BC049762, Cdca2, H2-T5, E4f1, Ptk2, Lancl2, Cdca3, Atp5mj, Kat2a, Dusp2, Maskbp3, Lair1, Xpo7, Fgfr2, Abcd1, Slc35f1, Tubgcp2, Ccdc124, Slx4, Spx, Acad11, Ndufa11, Romo1,
St8sia1, Dennd3, Ripk4, Zswim6, Pik3ca, Exo1, Dixdc1, Rgs14, Disp3, Wdr36, Gtf3c4, Tcerg1, Dguok, Meiosin, Cpsf4, Chaf1a, Acot9, Orc1, Lhx3, Ntn3, Trav1, Plekha3, Cdh17, Gprc5d, Atp5f1d,
Gnai2, Asf1b, Jmjd8, Cd274, Eef1a1, Hist1h2ap, Scnn1g, Tmbim1, Zfp706, Kazald1, Tmem65, H2-Ob, Dmp1, Gm21992, Emsy, Tmem43, Atp9b, Commd5, Pax2, Sh3rf3, Atp23, Capn15, Tsc2, Schip1, Commd10,
Stau1, Tbck, Ier3, Rbm11, Hps5, Mapkbp1, Sde2, R3hdm1, Nfic, Eng, Arhgdig, Sgpl1, Atp1b2, Gm10382, Yipf3, Tap1, Tbx20, Sfrp4, Cep20, Mrpl4, Polr3c, Snca, Sltm, Gm10447, Grtp1,
Dctn6, Capn10, Cyp51, Dmtf1, Ppp1r14b, Drc12, Flna, Ppp4r3a, Tyro3, Hdhd3, Ndufaf3, Mtnd2, Pgrmc2, Ppat, Bltp1, Card6, Fads3, Rnf128, Rab8a, Gpt2, Acadvl, Bahd1, Slc38a1, Tbc1d7, Angel2,
Hlf, Leprot, Trmt13, Mrpl52, Mat2b, Dnaja1, Dbil5, Art5, Slx4ip, Ss18l1, Slc7a5, Sp2, Unkl, Farp2, Hsp90b1, Rrp36, Hrh3, Sec22b, Ptprs, Ppp2r5c, Dnttip2, Cipc, Tcta, Ubr5, Dnajb1

Transcription factor: Nipbl (NIPBL cohesin loading factor)
